microRNA set: GO0090162 establishment of epithelial cell polarity
Species: Mus musculus
Database: miEAA, miRWalk GO mature

microRNAs (13):
- mmu-miR-136-5p
- mmu-miR-17-5p
- mmu-miR-181a-5p
- mmu-miR-1a-3p
- mmu-miR-206-3p
- mmu-miR-223-3p
- mmu-miR-301b-3p
- mmu-miR-324-3p
- mmu-miR-340-5p
- mmu-miR-34b-5p
- mmu-miR-425-5p
- mmu-miR-7b-5p
- mmu-miR-9-5p
